GOBP_POLY_A_PLUS_MRNA_EXPORT_FROM_NUCLEUS
Mus musculus, MSigDB 2026.2.Mm, GO biological process

poly(A)+ mRNA export from nucleus

Exact source: GO:0016973

Members (23):
- 1700017N19Rik
- Ddx19a (DEAD box helicase 19a)
- Ddx25 (DEAD box helicase 25)
- Eny2 (ENY2 transcription and export complex 2 subunit)
- Gle1 (GLE1 RNA export mediator)
- Iws1 (IWS1, SUPT6 interacting protein)
- Mcm3ap (minichromosome maintenance complex component 3 associated protein)
- Nup133 (nucleoporin 133)
- Nup160 (nucleoporin 160)
- Nup93 (nucleoporin 93)
- Nxf1 (nuclear RNA export factor 1)
- Nxf2 (nuclear RNA export factor 2)
- Nxt1 (NTF2-related export protein 1)
- Nxt2 (nuclear transport factor 2-like export factor 2)
- Pabpn1 (poly(A) binding protein, nuclear 1)
- Pcid2 (PCI domain containing 2)
- Poldip3 (polymerase (DNA-directed), delta interacting protein 3)
- Ran (RAN, member RAS oncogene family)
- Rasl2-9 (RAS-like, family 2, locus 9)
- Sarnp (SAP domain containing ribonucleoprotein)
- Thoc2 (THO complex 2)
- Thoc2l (THO complex subunit 2-like)
- Zc3h11a (zinc finger CCCH type containing 11A)
